Organism: Homo sapiens
Source: Gene Ontology annotations
Aspect: molecular function
Evidence codes: IBA biological aspect of ancestor; IDA direct assay

Genes annotated directly (2):
- PIN4 (peptidylprolyl cis/trans isomerase, NIMA-interacting 4): enables, IDA PMID:12144781
- SNAPC3 (small nuclear RNA activating complex polypeptide 3): enables, IBA

GO term: bent DNA binding
Binding to DNA in a bent conformation.
Identifier: GO:0003681
Parent terms: is a DNA binding
